microRNA set: GINS1
Species: Homo sapiens
Database: miEAA, NPInter mature

microRNAs (67):
- hsa-miR-30d-3p
- hsa-miR-607
- hsa-miR-520c-3p
- hsa-miR-29b-1-5p
- hsa-miR-520e-3p
- hsa-miR-520d-5p
- hsa-miR-603
- hsa-miR-876-3p
- hsa-miR-3164
- hsa-miR-30b-3p
- hsa-miR-1910-5p
- hsa-miR-4282
- hsa-miR-1266-5p
- hsa-miR-224-3p
- hsa-miR-1251-5p
- hsa-miR-524-3p
- hsa-miR-376a-3p
- hsa-miR-527
- hsa-miR-219a-5p
- hsa-miR-3161
- hsa-miR-302e
- hsa-miR-522-3p
- hsa-miR-302b-3p
- hsa-miR-3148
- hsa-miR-548g-3p
- hsa-miR-520b-3p
- hsa-miR-548f-3p
- hsa-miR-30e-3p
- hsa-miR-495-3p
- hsa-miR-548e-3p
- hsa-miR-323a-3p
- hsa-miR-186-3p
- hsa-miR-93-3p
- hsa-miR-520d-3p
- hsa-miR-376b-3p
- hsa-miR-330-3p
- hsa-miR-372-3p
- hsa-miR-302a-3p
- hsa-miR-3118
- hsa-miR-1243
- hsa-miR-606
- hsa-miR-548t-5p
- hsa-miR-4323
- hsa-miR-373-3p
- hsa-miR-379-3p
- hsa-miR-134-5p
- hsa-miR-548l
- hsa-miR-30a-3p
- hsa-miR-106a-3p
- hsa-miR-3143
- hsa-miR-520a-5p
- hsa-miR-3133
- hsa-miR-570-3p
- hsa-miR-466
- hsa-miR-549a-3p
- hsa-miR-302d-3p
- hsa-miR-9-3p
- hsa-miR-548a-3p
- hsa-miR-1207-3p
- hsa-miR-1287-5p
- hsa-miR-942-5p
- hsa-miR-411-3p
- hsa-miR-3167
- hsa-miR-518a-3p
- hsa-miR-551b-3p
- hsa-miR-340-3p
- hsa-miR-4326
